Organism: Homo sapiens
Source: Probes & Drugs

Targets (4):
- ALOX12 (arachidonate 12-lipoxygenase, 12S type): biochemical pActivity 5.7
- L3MBTL1 (L3MBTL histone methyl-lysine binding protein 1): biochemical pActivity 4.62
- PDLIM7 (PDZ and LIM domain 7): cellular pActivity 5.16
- TGR: biochemical pActivity 4.3

Compound: ML066 Analog
